microRNA set: Flemming body (GO:0090543)
Species: Homo sapiens
Database: miEAA, GO Annotations indirect mature

microRNAs (420):
hsa-let-7b-5p, hsa-let-7e-5p, hsa-miR-1-3p, hsa-miR-103a-3p, hsa-miR-106a-5p, hsa-miR-106b-5p, hsa-miR-107, hsa-miR-10b-5p, hsa-miR-1183, hsa-miR-1199-5p, hsa-miR-1203, hsa-miR-122-5p, hsa-miR-1224-3p, hsa-miR-1224-5p, hsa-miR-1229-3p, hsa-miR-1236-5p, hsa-miR-1238-3p, hsa-miR-124-3p, hsa-miR-124-5p, hsa-miR-1244, hsa-miR-1245b-3p, hsa-miR-1250-3p, hsa-miR-1250-5p, hsa-miR-1253, hsa-miR-1255a,
hsa-miR-1255b-5p, hsa-miR-1257, hsa-miR-125a-3p, hsa-miR-125b-5p, hsa-miR-1260a, hsa-miR-1260b, hsa-miR-1267, hsa-miR-1277-5p, hsa-miR-1278, hsa-miR-128-3p, hsa-miR-129-5p, hsa-miR-1290, hsa-miR-1293, hsa-miR-1298-3p, hsa-miR-1301-3p, hsa-miR-130a-3p, hsa-miR-130b-3p, hsa-miR-132-3p, hsa-miR-133b, hsa-miR-141-5p, hsa-miR-142-3p, hsa-miR-145-5p, hsa-miR-1468-3p, hsa-miR-147a, hsa-miR-148a-3p,
hsa-miR-148b-3p, hsa-miR-148b-5p, hsa-miR-149-5p, hsa-miR-152-3p, hsa-miR-153-5p, hsa-miR-155-5p, hsa-miR-15a-5p, hsa-miR-15b-5p, hsa-miR-16-5p, hsa-miR-17-5p, hsa-miR-181a-2-3p, hsa-miR-181a-5p, hsa-miR-181b-5p, hsa-miR-181c-5p, hsa-miR-181d-5p, hsa-miR-1827, hsa-miR-183-3p, hsa-miR-186-5p, hsa-miR-18a-3p, hsa-miR-18a-5p, hsa-miR-18b-5p, hsa-miR-1910-3p, hsa-miR-1913, hsa-miR-1914-5p, hsa-miR-192-3p,
hsa-miR-192-5p, hsa-miR-195-5p, hsa-miR-197-3p, hsa-miR-1976, hsa-miR-199a-3p, hsa-miR-199b-3p, hsa-miR-19a-3p, hsa-miR-19b-3p, hsa-miR-202-5p, hsa-miR-203a-3p, hsa-miR-205-5p, hsa-miR-2054, hsa-miR-20a-5p, hsa-miR-20b-5p, hsa-miR-2116-5p, hsa-miR-215-5p, hsa-miR-216a-3p, hsa-miR-218-5p, hsa-miR-219a-2-3p, hsa-miR-219b-3p, hsa-miR-22-5p, hsa-miR-222-5p, hsa-miR-2278, hsa-miR-23a-3p, hsa-miR-23b-3p,
hsa-miR-2467-3p, hsa-miR-25-3p, hsa-miR-26a-5p, hsa-miR-26b-5p, hsa-miR-27a-3p, hsa-miR-27b-3p, hsa-miR-2909, hsa-miR-29a-3p, hsa-miR-301a-3p, hsa-miR-301b-3p, hsa-miR-302c-5p, hsa-miR-3074-5p, hsa-miR-30a-5p, hsa-miR-30c-2-3p, hsa-miR-31-3p, hsa-miR-3120-3p, hsa-miR-3121-3p, hsa-miR-3129-5p, hsa-miR-3133, hsa-miR-3148, hsa-miR-3163, hsa-miR-3167, hsa-miR-3168, hsa-miR-3180-5p, hsa-miR-3185,
hsa-miR-3187-3p, hsa-miR-3189-5p, hsa-miR-3190-3p, hsa-miR-32-3p, hsa-miR-32-5p, hsa-miR-320a-3p, hsa-miR-323a-5p, hsa-miR-324-3p, hsa-miR-324-5p, hsa-miR-329-5p, hsa-miR-337-3p, hsa-miR-339-5p, hsa-miR-340-5p, hsa-miR-34a-5p, hsa-miR-3609, hsa-miR-3612, hsa-miR-3613-3p, hsa-miR-3615, hsa-miR-363-3p, hsa-miR-363-5p, hsa-miR-3646, hsa-miR-3658, hsa-miR-3659, hsa-miR-3662, hsa-miR-3663-5p,
hsa-miR-3666, hsa-miR-3667-3p, hsa-miR-367-3p, hsa-miR-367-5p, hsa-miR-3672, hsa-miR-3681-3p, hsa-miR-3688-5p, hsa-miR-373-3p, hsa-miR-375-3p, hsa-miR-376c-3p, hsa-miR-377-5p, hsa-miR-378a-5p, hsa-miR-3915, hsa-miR-3925-3p, hsa-miR-3926, hsa-miR-3928-3p, hsa-miR-3941, hsa-miR-3942-5p, hsa-miR-411-5p, hsa-miR-424-5p, hsa-miR-425-5p, hsa-miR-4255, hsa-miR-4257, hsa-miR-4258, hsa-miR-4262,
hsa-miR-4264, hsa-miR-4275, hsa-miR-4278, hsa-miR-4279, hsa-miR-4282, hsa-miR-4289, hsa-miR-4295, hsa-miR-4307, hsa-miR-4310, hsa-miR-4423-3p, hsa-miR-4423-5p, hsa-miR-4435, hsa-miR-4436b-3p, hsa-miR-4446-5p, hsa-miR-4452, hsa-miR-4464, hsa-miR-4474-5p, hsa-miR-4476, hsa-miR-4477a, hsa-miR-448, hsa-miR-4483, hsa-miR-4491, hsa-miR-4496, hsa-miR-4509, hsa-miR-4510,
hsa-miR-4519, hsa-miR-451b, hsa-miR-452-3p, hsa-miR-4523, hsa-miR-4524a-3p, hsa-miR-4524a-5p, hsa-miR-4524b-5p, hsa-miR-4537, hsa-miR-454-3p, hsa-miR-455-3p, hsa-miR-4632-5p, hsa-miR-4643, hsa-miR-4645-3p, hsa-miR-4657, hsa-miR-466, hsa-miR-4660, hsa-miR-4663, hsa-miR-4668-3p, hsa-miR-4671-5p, hsa-miR-4672, hsa-miR-4677-5p, hsa-miR-4691-5p, hsa-miR-4695-5p, hsa-miR-4696, hsa-miR-4698,
hsa-miR-4701-5p, hsa-miR-4703-5p, hsa-miR-4707-3p, hsa-miR-4712-3p, hsa-miR-4714-3p, hsa-miR-4717-3p, hsa-miR-4729, hsa-miR-4735-3p, hsa-miR-4744, hsa-miR-4746-3p, hsa-miR-4748, hsa-miR-4755-3p, hsa-miR-4755-5p, hsa-miR-4758-3p, hsa-miR-4760-3p, hsa-miR-4765, hsa-miR-4768-3p, hsa-miR-4768-5p, hsa-miR-4773, hsa-miR-4775, hsa-miR-4789-3p, hsa-miR-4796-3p, hsa-miR-4797-3p, hsa-miR-4797-5p, hsa-miR-4799-5p,
hsa-miR-483-3p, hsa-miR-486-5p, hsa-miR-488-3p, hsa-miR-495-3p, hsa-miR-497-5p, hsa-miR-5006-3p, hsa-miR-5007-5p, hsa-miR-500a-3p, hsa-miR-503-5p, hsa-miR-5047, hsa-miR-5094, hsa-miR-514a-3p, hsa-miR-514b-3p, hsa-miR-5186, hsa-miR-5195-3p, hsa-miR-5197-3p, hsa-miR-519a-3p, hsa-miR-519b-3p, hsa-miR-519c-3p, hsa-miR-519d-3p, hsa-miR-520a-5p, hsa-miR-525-5p, hsa-miR-526b-3p, hsa-miR-526b-5p, hsa-miR-532-3p,
hsa-miR-539-5p, hsa-miR-548aa, hsa-miR-548ac, hsa-miR-548ah-5p, hsa-miR-548aj-5p, hsa-miR-548ap-3p, hsa-miR-548as-3p, hsa-miR-548at-3p, hsa-miR-548aw, hsa-miR-548ay-3p, hsa-miR-548az-5p, hsa-miR-548bb-3p, hsa-miR-548d-3p, hsa-miR-548f-5p, hsa-miR-548g-3p, hsa-miR-548g-5p, hsa-miR-548h-3p, hsa-miR-548m, hsa-miR-548s, hsa-miR-548t-3p, hsa-miR-548t-5p, hsa-miR-548x-5p, hsa-miR-548z, hsa-miR-552-5p, hsa-miR-5584-3p,
hsa-miR-5681a, hsa-miR-5683, hsa-miR-5688, hsa-miR-5689, hsa-miR-5696, hsa-miR-5699-5p, hsa-miR-570-3p, hsa-miR-577, hsa-miR-579-3p, hsa-miR-581, hsa-miR-583, hsa-miR-588, hsa-miR-593-3p, hsa-miR-605-5p, hsa-miR-6077, hsa-miR-6081, hsa-miR-6086, hsa-miR-6124, hsa-miR-6127, hsa-miR-6129, hsa-miR-6130, hsa-miR-6131, hsa-miR-6133, hsa-miR-6134, hsa-miR-615-3p,
hsa-miR-6165, hsa-miR-629-5p, hsa-miR-642a-5p, hsa-miR-646, hsa-miR-6499-3p, hsa-miR-650, hsa-miR-6500-3p, hsa-miR-6501-5p, hsa-miR-6507-5p, hsa-miR-6509-3p, hsa-miR-6511a-3p, hsa-miR-6511a-5p, hsa-miR-6511b-3p, hsa-miR-6513-3p, hsa-miR-664a-3p, hsa-miR-664b-3p, hsa-miR-665, hsa-miR-670-3p, hsa-miR-6715b-3p, hsa-miR-6717-5p, hsa-miR-6730-5p, hsa-miR-6733-3p, hsa-miR-6734-3p, hsa-miR-6735-5p, hsa-miR-6745,
hsa-miR-6748-5p, hsa-miR-6749-3p, hsa-miR-6751-3p, hsa-miR-6756-5p, hsa-miR-6762-5p, hsa-miR-6766-5p, hsa-miR-6769a-5p, hsa-miR-6769b-5p, hsa-miR-6776-5p, hsa-miR-6780a-3p, hsa-miR-6783-5p, hsa-miR-6789-5p, hsa-miR-6790-3p, hsa-miR-6792-3p, hsa-miR-6792-5p, hsa-miR-6793-3p, hsa-miR-6794-3p, hsa-miR-6800-5p, hsa-miR-6807-5p, hsa-miR-6818-5p, hsa-miR-6821-3p, hsa-miR-6824-5p, hsa-miR-6833-3p, hsa-miR-6833-5p, hsa-miR-6838-5p,
hsa-miR-6839-3p, hsa-miR-6840-3p, hsa-miR-6843-3p, hsa-miR-6845-5p, hsa-miR-6848-3p, hsa-miR-6861-5p, hsa-miR-6864-3p, hsa-miR-6873-3p, hsa-miR-6873-5p, hsa-miR-6874-3p, hsa-miR-6876-5p, hsa-miR-6879-5p, hsa-miR-6881-3p, hsa-miR-7-5p, hsa-miR-7111-3p, hsa-miR-7152-5p, hsa-miR-7156-3p, hsa-miR-7157-5p, hsa-miR-7160-5p, hsa-miR-744-3p, hsa-miR-744-5p, hsa-miR-760, hsa-miR-766-5p, hsa-miR-7843-5p, hsa-miR-7854-3p,
hsa-miR-8053, hsa-miR-8055, hsa-miR-8060, hsa-miR-8065, hsa-miR-8069, hsa-miR-8077, hsa-miR-8084, hsa-miR-873-5p, hsa-miR-876-5p, hsa-miR-877-3p, hsa-miR-92a-3p, hsa-miR-92b-3p, hsa-miR-93-3p, hsa-miR-93-5p, hsa-miR-935, hsa-miR-936, hsa-miR-944, hsa-miR-95-3p, hsa-miR-95-5p, hsa-miR-98-5p
